Organism: Homo sapiens
Source: miEAA, miRTarBase mature

microRNAs (14):
hsa-miR-192-3p, hsa-miR-323b-3p, hsa-miR-329-3p, hsa-miR-362-3p, hsa-miR-3659, hsa-miR-3941, hsa-miR-4658, hsa-miR-4789-3p, hsa-miR-5589-3p, hsa-miR-5692a, hsa-miR-574-5p, hsa-miR-603, hsa-miR-6790-5p, hsa-miR-8485

microRNA set: SLC5A7
